Organism: Homo sapiens
Source: Harmonizome dataset GAD Gene-Disease Associations
Set type: disease
Association: gene-disease associations curated from genetic association studies
Measurement: genetic association by data aggregation from genome-wide association and other genetic association studies

Genes (10):
GABRR2 GABRA1 GABRB2 GABRA6 GABRG1 GABRP GABRR1 GABRG3 GABRG2 GABRA2

Gene list: bipolar schizoaffective disorder
disease cluster belonging to disease group psych (Genetic Association Database)
